# DMRTB1 (DMRT like family B with proline rich C-terminal 1)

Organism: Homo sapiens
Source: ChEA3 tissue library, skin
Content: genes co-expressed with the factor in samples of this tissue

Co-expressed genes (300):
NODAL, FGF4, ABCB10P1, RP11-510M2.4, GDF3, CER1, RP11-240B13.2, CRIPTO, DNMT3B, SEMA6A, CRYGEP, CECR2, PRDM14, IGSF21, DPPA4, SALL4, LEFTY1, FZD5, KIF1A, CALB1, LIN28A, LEFTY2, TRIM71, KIF5C, KLKB1,
ABCB10P4, TUNAR, ZDHHC19, DPPA5, BEND4, ZIC3, GRID2, SOX14, NANOG, RP11-168P6.2, RAB15, VASH2, PLAAT5, JARID2, OGDHL, KIRREL2, C13orf42, TET1, LA16C-349E11.1, NANOGP8, CALCR, CDCA4P3, ADD2, RAB17, RPS6P12,
MAGEB17, PRM1, ABHD12B, NMRK2, RCOR2, PIM2, TUBB2B, ZNF525, FGFR4, SEPHS1, GPR6, DUSP5P2, SYT13, VRTN, MRPL50P1, RP11-277E18.2, RPL39L, ARID3B, JADE1, ACVR2B, CRYGB, ZFP42, SPATA8, LIN28B, GRPR,
XKR7, SNRPN, CHST8, USP44, L1TD1, KIF26A, SYT1, RASL11B, PDZD4, RCC2P5, CACNA1I, SYT6, N4BP3, CBX2, CACNG5, RP5-1155K23.4, DPPA2, BNIP3P9, GABRB3, KLHDC7A, RIMS4, CNTNAP2, TRBV25OR9-2, NLRP7, GALNT17,
CTD-3187F8.12, CACNA1B, TAFA4, REXO1L8P, PIPOX, RP11-93O17.1, AF228730.13, UNC5D, AKAIN1, RP11-478B11.2, GM2AP1, SCGN, ECEL1, FRAT2, LACTBL1, PPP1R3B, RP11-360K13.2, RP11-49P4.7, GLT1D1, RP11-554D14.2, GRAMD4P1, POU4F3, PRKCQ, RP1-302G2.5, NAP1L3,
DNMT3L, UNC13A, LL0XNC01-16G2.1, IL17RD, PDE9A, DISP3, CELSR3, ZSCAN10, TMEM74, IGLCOR22-2, VN1R34P, KRTAP10-13P, LRRC37A12P, PODXL, SCG3, SCN4A, RP11-272P10.3, USP28, SUPT20HL2, RCC2P3, RXFP3, OR3A2, CRIP3, MTATP6P20, RPL5P16,
ZNF850, ADCY2, ADRA2B, PHC1, USH1C, CD5L, NSG2, VWDE, NTS, MYCLP1, CCDC92B, ZNF589, ERVV-2, CTD-2561J22.2, NLN, CARMIL2, GEMIN8P3, GOLGA6D, PROKR1, PKIB, PIF1, TSPEAR, TRBV24OR9-2, RP11-397K18.1, DPEP3,
CBS, NNAT, B3GALT5, TCEAL5, GLDC, MDN1, ADCY8, INSM1, KRT20, PHC1P1, ANKRD24, LARP7, RAB11FIP4, MFSD6L, KCNH2, CACNA2D2, CAMKV, MTCL3, SALL2, RP13-362E11.3, RCC2, SLC7A3, SYT2, PFAS, RP11-667M19.5,
AASS, HRH3, TSPAN33, DNTT, SCAMP5, HPCA, JPH3, IGF2BP1, TMEM132E, NANOGP2, CRMP1, PLA2G3, C16orf96, ADCY5, CHRNB2, FAM131B, PCP4, AC124312.1, C10orf120, MMP24, H3C12, ZNF398, TRIML2, EPHA1, ALPK3,
YBX2, KCNQ4, RP11-147B8.1, CENPVL1, RP11-141O19.1, SMPDL3B, UGP2, TP73, LRAT, TMEM178B, TMEM179, ZNF90, B3GNT7, SPIC, RIMS3, WNK3, TERF1, PLEKHG4B, KDM1A, PCDHA11, ZNF732, ITLN2, DPYSL3, FAM169A, LHX3,
ENTPD8, NDUFB8P1, KLHL23, LRRC3B, PRSS44P, ATCAY, NRXN1, ROR1, BNIP3P22, ZNF462, SINHCAF, ZNF121, LAPTM4B, TRIM24, RAC3, LRFN2, TRIM28, CNMD, MTRNR2L4, RBM46, C19orf84, GRIN1, PHF21B, CHGA, CTD-2537I9.19,
ANKRD18CP, DTX1, MAGEL2, GFPT2, AC104131.1, GABRA5, ONECUT1, NR6A1, KCNG3, PALD1, CHST4, MSANTD3-TMEFF1, FXYD7, SPATA16, CLDN6, PNMA3, STRBP, GAL3ST3, MSH2, APELA, UNCX, ALPL, PIWIL2, H3C11, ALG1L7P
